# Granulocyte, Lung, Lung Adenocarcinoma

Organism: Homo sapiens
Source: CellMarker 2.0
Tissue: Lung
Condition: Lung Adenocarcinoma

Marker genes (1):
- S100A12 (S100 calcium binding protein A12): review (PMID 33783985)

Cell Ontology: CL:0000094
Papers: Landscape and dynamics of single tumor and immune cells in early and advanced-stage lung adenocarcinoma. Clinical and translational medicine 2021 (PMID 33783985)
